Factor: ZNF24 (zinc finger protein 24) (part 2 of 2)
Species: Homo sapiens
Database: GTRD 20.06
Method: at least one ChIP-seq meta-cluster of the factor in the promoter, -1000 to +100 bp from the transcription start site

Bound genes, continued:
TULP2, SNORA57, FGG, NAA40, ENSG00000280426, ZFAS1, LOC127814295, CFL1, CYP19A1, CCDC71, ZNRF2, ACYP2, Y_RNA, ENSG00000274430, CARF, MED22, PPP1CA, MYSM1, AP1G1, HSCB, PHRF1, KLHL20, MARS1, ENSG00000231441, ENSG00000231409,
ENSG00000244879, ZBBX, YTHDC1, SLC35B2, REXO1, FBXL13, DDX49, TEX261, GPI, ENSG00000279450, WDR75, WDR11, ARL5A, USP28, MIR4493, ENSG00000259621, LOC107984948, WTAP, MCRIP2, GNAS, SLC35F1, SERHL, ZNF493, LIMA1, ENSG00000254027,
TYW5, ALKBH3-AS1, PDRG1, FBXL14, CTNNA1-AS1, IFT46, ARPP19, KAT2B, MIR4999, ARID5B, TRAP1, AL023806.1, ZNF396, CUL4A, JKAMP, CACYBP, ENSG00000224459, ZFYVE9, ATG2A, PATL1, AC112484.1, NPIPB8, DPH7, AC103952.1, GPR156,
LNX2, GARNL3, LINC02366, RNF38, DCP1A, CCDC159, WDR31, ANKRD54, RGS10, IBA57-DT, HDAC11, ENSG00000283299, LINGO1, ENSG00000235501, SYNGR1, KNL1, POLDIP2, UBE2Q1, VANGL1, TMEM268, AL133372.2, MAMDC2-AS1, SETD6, AC010198.1, STMN3,
CENPE, CAMSAP2, MRPL40, TMEM68, SNAP25-AS1, GFY, MRPL34, LINC02579, TSKU, TMEM145, ENSG00000254536, ACSL3, STRAP, GLA, RFC4, NAF1, AC142472.1, ATP23, TOP6BL, ZNF576, DYNC2I2, SKIL, TMEM37, SERGEF, DCUN1D3,
ENSG00000245322, CLCN7, DOHH, ERI1, snoZ196, POLR3E, KISS1R, ENSG00000255254, FAM21EP, AC231533.1, ENSG00000272476, PLAGL2, TATDN3, RPL12P25, JADE1, HAGHL, NMT1, GALC, AC129492.2, JADE3, CD55, ENSG00000176124, AC009961.1, SIRT7, STX18,
SNAPC3, AC242426.3, SHROOM1, AC099508.1, SLC4A1AP, RTN4IP1, ENSG00000259867, RPS16, PPP1R37, ENSG00000257808, CLIP1, DANCR, ENSG00000258082, LOC101927253, SLC38A7, FGL1, TIAL1, PLBD1, AC125494.3, PARPBP, PFN2, DRC4, FAM133B, ENSG00000233730, C15orf61,
ASB1, KCP, ENSG00000167774, SEPTIN11, TBX6, TEFM, ANKRD24, TXNIP, LOC124900275, HYAL3, ENSG00000255339, AC100835.1, ENSG00000216811, MKNK2, SUZ12, AL589990.1, ZEB2-AS1, WRAP53, RRM2, MRPL3, RN7SL181P, LRRC71, ENSG00000259709, SETD1A, MCM3,
ATAD3A, COQ10B, CCDC57, PPM1B, KHDRBS3, GTF2B, FGFRL1, ENSG00000267149, ENSG00000233825, LINC02709, ENSG00000225511, DDX11-AS1, ENSG00000213253, RN7SL649P, KIF26A, ENSG00000214826, TMC6, NFKBID, ZFAND6, WDSUB1, NR1H3, DENND4B, TRAF6, ENSG00000268750, PSMD14-DT,
ENSG00000148362, PRRT1, AC140725.1, NFIA-AS1, ENSG00000266101, C2CD5, SFXN1, SPOP, LINC00958, AMPD3, MCCC1, HOXB9, CNIH3-AS2, WNK1, MTUS1, SEC24B-AS1, RHOC, ENSG00000278324, ACSS2, CPED1, SIK3, SHARPIN, NIPA2, SMARCE1, VTRNA1-1,
KMT2E, HIBCH, INTS10, COIL, SRSF9, DYM, AC120498.9, ENSG00000280139, PARD3, OTULIN, GAREM2, TMEM79, ELOA-AS1, AC004053.1, NQO2, LINC02210, RPTOR, SKAP2, GNB5, CCDC28A-AS1, MRPL27, CRIPT, SNORD46, MIR4448, EMC10,
RPLP1, ENSG00000276718, IAH1, SP8, SCAMP4, HMCES, MFSD1, C1orf174, XRCC5, PEMT, FCHO1, CYC1, USP45, RPSAP31, ATOSA, DNMT1, AC005823.1, C3, GGA3, ENSG00000272980, AP003174.1, SDHC, MGAT3, AGRN, ENSG00000247324,
THOC2, PAMR1, ZNF280D, RPS11, EEF1D, GRIK1-AS3, SETDB2, LINC02168, GM2A, MAPK9-DT, SH2B1, TMEM18, UNC5B-AS1, LOXL1-AS1, ADAMTS6, CDC73, PLSCR1, NUCKS1, TTC28, ENSG00000262304, CFAP46, CREB5, SMARCD3, GATB, CUTALP,
LINC02901, LINC02615, LYRM1, FBLN1, HINFP, NRXN2, ADAMTS9, RARA, ZNF767P, DYNC1H1, ZNF444, CSF2RA, AHDC1, ENSG00000254067, UQCC1, RNVU1-26, ENPP2, VPS41, CCS, AC068418.1, RMND5A, MIR3659HG, UBE2L3, ADGRF4, EZR,
MIB2, ENSG00000236790, LILRB1, ATP6V0A2, AP5Z1, DLG1-AS1, RPL21P5, ENSG00000186448, TRIM24, ACTN1-DT, ENSG00000257126, MSRB2, ATG101, AC008608.2, ENSG00000231881, NOP2, CPSF2, AC008443.4, RAB33B-AS1, PTP4A2, UBA1, AC051619.8, RPS12, ZFX, PIAS3,
CD226, KRT7, MYL12B, ENSG00000004866, EIF4ENIF1, AL159153.1, NANP, ZNF813, FHIP1A, RABGAP1, ENSG00000216378, MGAT4B, IFT81, NEBL, DOC2A, POLR3A, ADAT3, RPL37P24, PRSS22, NMNAT3, LHCGR, TXNDC2, PRPSAP1, MIR3945HG, RNU7-26P,
USP38, SCAND3, ENSG00000256500, RSRC1, SYNM, RBX1, EIF3H, LOC124905013, TRPV4, P2RY2, ISG20L2, CASC2, AP2A2, AC239799.1, ZSCAN5A-AS1, BTBD7, PRDM10-DT, SLC25A16, PPT2, SMARCAD1, TGFBRAP1, RGS9, BEGAIN, TMEM59, SPEN-AS1,
COMMD9, ZNF839, LRP2BP, RNU6-7, KLF16, ENSG00000244193, ENSG00000280340, OCRL, ERVE-5, LMBR1, ITGAX, MEA1, GAS7, PSEN1, TAS1R1, ATF7-NPFF, ENSG00000258539, ACVR1, Z93241.1, TFR2, PIEZO1, ENSG00000226803, AGBL5-AS1, ZFP36L1, STX16,
SAAL1, CCNJL, APC, ADGRE5, PARAIL, KIAA0319, MTERF4, PHLDB1, RNU5E-1, SUDS3, ENSG00000227014, LINC02577, NSD2, STX1B, VDAC1P13, CLK3, LIN54, OIP5, SELENOF, ENSG00000273189, PDE4DIP, LINGO1-AS1, KIF16B, ZNF641, RPL6,
ARFGAP3, POMZP3, RNA5SP243, PTTG1, MIDEAS, PLIN3, VTA1, SSX2IP, ZMIZ1, EPN2, COTL1, CDC7, NUMBL, XPO7, ANO8, ILF3-DT, PYCARD, ENSG00000242911, MIS18A, RUVBL1, RNA5SP174, AC113331.1, DNAJC6, POLR2L, NBR2,
GPATCH4, IPO5, ANKRD6, ARMH3, ZNF596, IGSF21, MYO1B, AXL, EIF3J, VGF, NAA80, SPAG8, SGPL1, H2BC5, CTBP1-DT, ABI2, SMIM2-AS1, DDX47, ADAMTS10, CLTCL1, SCN9A, RNU6ATAC34P, ATF2, MRPL42, BPIFB6,
MIR4497, DNAH2, ENSG00000236021, MACROH2A1, STAR, ENTPD6, ZNF768, PVRIG, GTF2F1, ENSG00000233044, HELLS, IKBIP, ANTKMT, BAZ2A, HAGH, REPIN1, AC010761.2, XKR8, ZNF611, ENSG00000255432, ENSG00000197536, ENSG00000272562, CCDC192, PRSS27, ENSG00000249572,
UTP6, ADPRS, CSTF1, GMNN, ZNF280A, DEUP1, MAPK10, ENSG00000237980, REXO5, ABCA5, GEMIN6, ITIH1, LRP6, HMG20A, SLC25A11, OR2D3, CDH23-AS1, SAP130, H6PD, FKBP2, CYREN, PPEF1, DUS1L, SNRNP40, MIR4674,
IFFO2, FTO, TUT4, ENSG00000283064, HEPH, SNORD55, C1orf159, LINC01275, ZNF22-AS1, TH2LCRR, C1orf226, IREB2, SCMH1, UBE2Q2, PPRC1, DDI2, RHOQ, RGL4, TAF3, AP1S2, GASK1B, ODR4, ZBTB12, ENSG00000273297, TNNT1,
LRRC8A, RNU6-497P, DNPH1, ENSG00000260338, ENSG00000264488, SURF4, PLEKHG4, SPPL3, RCC1L, BLOC1S2, PIM1, MIR4466, TACO1, NOXA1, ARHGDIA, KLHL26, DOT1L, AC005523.1, MEIS1, CCDC12, MIR4736, TTC23, EP400P1, ASH1L, KAT5,
AC022509.4, PSMC2, STK3, ELOA, LINC00957, MIR1302-3, ODAD1, CARD8-AS1, MX1, PTPA, RWDD3, ATP5MC3, ZNF582-DT, SRRM5, LINC01929, ENSG00000271609, ERBIN, NKIRAS1, HAUS5, ENSG00000279021, PRRT3, ENSG00000268222, ITGAE, KIAA0586, SMIM13,
LRIG2, NME1, ENSG00000225333, PHF20, AP2B1, FHIP1A-DT, AL158151.2, ALDOA, AC040914.1, CLCN2, PPIP5K2, PPP1R18, PSMB3, VPS53, LAMA1, CRADD-AS1, SLC4A5, TPI1P2, ARMC9, HTR6, TMEM87A, FAM220A, MSANTD3, ZNF511-PRAP1, NDUFS4,
MTMR4, ANKMY1, ATP5MC1, ENSG00000154874, AHCY, CCND1, ELOB, LDHA, G2E3-AS1, TERF2, CACNG2, TNFRSF8, ATAD5, RBPMS-AS1, ZNF865, AL049648.1, SARAF, GATM, BLMH, LINC01572, DAB1-AS1, PTOV1, KIDINS220, NUDT8, FOXK1,
FAM78B, FBRS, SH2B2, LCTL, ENSG00000232298, SMG1P3, NDUFAF1, ANKFN1, ENSG00000279368, ANK3, POP4, POU3F1, DSCR9, COL6A3, UNC79, FBRSL1, ADK, AC012358.3, SNX25, TIMM44, CAPN15, MAPRE3, ENSG00000272741, STAG3L4, KDM3A,
ENSG00000274269, STAT1, LINC02572, PADI2, ENSG00000231933, USP42, ENSG00000272894, RNU6-611P, ENSG00000224834, CA8, LYPD4, ENSG00000277142, ENSG00000205266, TMEM263, NCF1, GSDMD, PIK3R1, ENSG00000224321, AVL9, SPAG1, ASAP1, PPP2R2A, PIP4K2B, LRRFIP2, IPO4,
FNIP2, CYP2AB1P, SPTB, KCNK7, ERN1, AC025262.1, LRP3, CEP44, HBS1L, CLMN, STRBP, MIR5695, WDR59, EIF3E, PRDM10, ENSG00000278922, LOC124905271, ALDH18A1, CDT1, TOB1-AS1, KLHDC2, RHOG, ELAVL1, YWHAZ, LY6K,
ENSG00000276784, HOXD8, FNTB, PSMD14, ACSM3, DESI2, AC073530.1, GSTA4, SBDS, RNY1, ATF7IP, SFSWAP, KMT2A, ZBTB40, GABARAPL1, ENSG00000237494, SSC5D, ZNF652, TSPEAR-AS1, TPP2, IDH3G, CDON, NOTCH2NLA, LYST, DHX16,
LOC124901355, TMPRSS11F, CDKL4, XTBD1, LZTR1, CCDC50, ARAP3, IRGQ, ENSG00000253677, KRT18, SLC12A6, LINC01775, LINC01446, UPP2, TBL1X, NUP155, GRK6, RNF213, CEACAM19, CTBS, AC243967.3, AL512306.3, LGALS8-AS1, LINC01091, CCDC83,
LINC02980, PHF20L1, ENSG00000229582, PPHLN1, COA8, ZPR1, PTGES3L-AARSD1, ENSG00000279123, SULT2B1, PDXDC1, ARL8B, PLEKHA8P1, HINT3, ELK3, SDSL, HMBS, EMC4, PARN, ZFP69, LRRC56, C11orf68, CYP2E1, CLK4, ENSG00000224614, VPS26B,
TBC1D5, CPT1C, TSEN15, CNGA1, SLC38A4-AS1, ELL, CYP4X1, AL354892.1, ZNF623, SEPTIN1, DDX46, RN7SL1, KCTD21-AS1, DTX1, NOP16, ENSG00000258457, WEE2-AS1, AAR2, BACC1, SLCO1A2, HTATSF1, ELOVL1, AMN1, MCMBP, VNN3P,
ENOX2, LPIN1, AL121845.4, NKAIN4, TLCD3A, PHC3, FAM174C, RPL26L1, MYH9, H4C8, AL645608.1, CNR1, LCEP1, JAK1, CFAP298, KCTD9, VILL, RNVU1-28, IFTAP, BCKDHA, TTI2, APPL1, RPS15, NOC4L, JOSD1,
CHD2, AARS2, LEPROTL1, ACSF3, BRWD1, PCBP2, RPS6KA1, JMJD4, NCAPH2, MRPL30, ENSG00000227177, SULT6B1, ENSG00000277188, XIAP, HCN3, MYL6, ENSG00000224157, EP400, MTMR14, SNORA80D, C2orf72, MCRIP1, MBTPS2, CNOT10, ENSG00000237021,
STAT3, POLR2J, RMDN1, RNPEP, NCOA5, ENAH, SNORD51, AKAP2, ENSG00000261304, COX6CP5, MRPS31P5, SOX8, POLR2J3-UPK3BL2, RHBDF1, WT1-AS, TP53BP2, LOC124904686, RELT, NR1H2, C8orf82, ENSG00000263293, TOM1, C2orf42, ENSG00000111850, RPPH1,
MFNG, COA1, DONSON, DNM2, GCAT, ALOXE3, AL513211.1, ADGRG1, PRORSD1P, AMMECR1L, CDC6, ZNF7, KMT2C, LOC105370777, NAV2-AS3, RGS20, DLD, PIPOX, ENSG00000223745, TDRKH, FRMD6, NAGPA, ENSG00000280734, HJV, SMARCC1,
LRRC37A5P, POGK, RPS26, MET, PLXDC1, BRD7, COASY, SORCS2, ZNF639, TRPV6, ENSG00000228236, MIR7-3, TM9SF4, ATIC, F8, TCF12, CLPB, KCTD18, AC073508.3, KIAA1958, DIDO1, LIN7B, SLC9B2, ELAC1, ZNF391,
ASAP3, CFAP298-TCP10L, RALGDS, C1orf35, AL133551.1, NOXO1, TXNDC5, GPSM2, CAMK2N1, RAI1, ENTPD7, CFAP107, PEPD, RSF1, ZNF674-AS1, SNX27, ABCB10, SREBF1, DVL2, LRRC8B, ETFB, NR2F1, GALNT6, TREML2, RPUSD2,
AC005537.1, VPS54, RERE, ENSG00000203709, NELFB, LIMK1, SNX2, AC118553.1, OSTCP1, AC147067.2, ADCK2, ATP6V1C1, TFG, RTRAF, RAB22A, ENSG00000266441, VPS13D, ENSG00000272192, SNX18, ENSG00000280247, UIMC1, RN7SL2, DGUOK, ENSG00000257488, LOC124901405,
HMGB3, RARG, KLRK1-AS1, KRTAP10-7, RNF11, GNRH1, PLD2, CFAP73, KCNIP2, IPMK, EIF2AK2, FGF7, ARHGAP28, VTRNA1-2, NKAPP1, ZFYVE27, DNAJC2, CHIAP2, LINC01623, SLC43A1, CLTC, TTC21B, ENSG00000229931, PDE8A, RRM1,
PLCXD2, C19orf47, SREK1IP1, ENSG00000226212, CASTOR1, MTHFD2L, TVP23B, DUSP6, FRA10AC1, ENSG00000257818, NBAS, TBL1XR1, ENSG00000250264, ADD2, EEF1AKMT2, OPLAH, SEMA4C, ABHD5, PUS7, ZNF688, MIR194-1, PIK3AP1, TCEA1, SNX5, C8G,
ATXN2L, NME1-NME2, NEURL4, PSMD7-DT, CDK7, ENSG00000255145, CDC42BPA, CLASP1, RN7SL296P, HLA-E, ALG1, FHL1, MOB1A, TBCD, ENSG00000272438, VPS29, CYB5D2, TPRN, MYCL, TNS4, ENSG00000213073, CHD4, DNAJC8, AC110048.2, EFHC1,
ERCC2, CCDC47, ALG13, BOLA3-DT, ABCD3, COBL, SPI1, DENND4C, PTCH1, GSK3B, AJUBA, MRPL53, SAMSN1-AS1, HNRNPH2, ENSG00000254929, PRTN3, ENSG00000270982, H3C9P, SLC15A3, DGKA, TPM4, CAMKMT, MRPL54, DZIP1L, ZEB2,
DGKE, BOD1L1, TRIAP1, TASOR, FBXW7, RNF217, CCAR2, SEC24B, DMTF1-AS1, STK33, AC144450.1, ENSG00000264057, AC008738.2, NBPF11, NOL6, PRIM2, ENSG00000258620, NUCB2, CFDP1, ENSG00000255299, PSEN2, AARS1, ARHGEF1, SIN3A, AGBL5,
MEF2A, ANKRD13C, NDE1, ACSM1, H4C3, VPS51, NCAN, TMCO1, UBB, LAPTM4B, SSNA1, TDRG1, TNRC6C, RUNX3, RND3, MIR550A3, MAZ, RPL36, ZNF276, TIAL1P1, B2M, EBAG9, LOC105379327, ZNF587B, OTUD6B,
CSNK1E, VAT1, ADGRA2, RN7SKP91, A1BG, RSPH3, AL445190.1, GGTLC1, CXCL2, SCN8A, HDAC8, MTFP1, MED21, RAPH1, CACNA1A, SPAG4, AL033528.2, NDUFB7, STK10, CCDC137, SORBS2, ANKRD28, RHOT2, KIF23-AS1, GRN,
LIN28B, AC087388.1, TBCB, AL136301.1, INO80B, RNASEH2B, TMEM94, ENSG00000283143, UBE3C, LSP1, AGFG1, NDST2, CYP4V2, FOXP4, EHD1, ENSG00000258325, GFM2, PSMC3IP, BAIAP2L1, ZNF43, TRAJ7, MDM2, KLF9, TSNAX-DT, PTEN,
DDX59, ZFYVE28, ENSG00000235647, MED4, NUTM1, B3GLCT, ENSG00000233297, ANKRD49, LMF1, PI16, AL161937.1, CRISPLD2, AC233992.3, PPP4R3B, BIN1, RFC1, TRAPPC3, LOC107986277, FKBP5, ARRDC2, AC131235.3, CARMIL1, SRFBP1, HEMGN, LINC02868,
ADRA1A, ABHD13, ENSG00000248222, RN7SKP193, PDE6D, TMEM138, SLC18B1, SLC39A13, ZNF608, TCAIM, WFDC1, SYP, AC009988.1, CNR2, GSE1, AL162231.2, USP49, CEP95, ALAD, GTF3C5, PCDHAC2, LNCMB1, NIPAL1, EPC1-AS1, KIF2A,
SEC11A, MAGED2, KLHL12, R3HCC1, ESPL1, SPATS2L, RNU6-1237P, PHF19, INHA, TLCD3B, ENSG00000227706, AIG1, ENSG00000240875, AC112220.2, ADAMTS13, TRAF4, APAF1, RAD1, TTC23L-AS1, RPL14, ENSG00000260519, PLK3, BTBD2, MAP2K4, RBBP8NL,
WDR43, PPP1R9B, LETMD1, GEM, SPC25, SERPINI1, SLC2A4, AC119677.1, UQCC6, CEBPA-DT, SARDH, ZBTB6, BMI1, ITGA6, ATP2B1-AS1, ENSG00000213160, ZNF136, GATC, ZSWIM9, NFIC, CHD1, FBXL18, RNU6-370P, NEK6, TMEM245,
ZCCHC24, BCAS4, RNASE11, RHBDD1, ENSG00000261029, UBE2S, ENSG00000265428, ILF2, NUDT19, GOLIM4, TRAPPC8, SRRM2, CCDC88A, ATP6V1D, TBXAS1, ENSG00000255286, OAZ3, NDUFB8, IFT38, ARHGAP11B-DT, PDE2A, ACAP3, PANK3, BTG3-AS1, ENSG00000255965,
TTBK2, CCNY, VAV1, AL592431.1, CNIH3, FAM87B, SDHAP2, CXXC5, WIPF2, C19orf81, ENSG00000186184, AC092431.1, AC010624.2, CCDC28A, AP3B2, KPNA5, CISD2, PMS1, RBM19, AC005540.1, RPS20P28, AC079801.1, RBM23, STARD10, AL356859.1,
ZNF292, CDC42EP2, RFC3, EXT1, EPC2, DNMT3B, MARK1, RNU4-2, WASHC2FP, MAP7D3, PSME4, KMT2D, B4GALT4, DYNLT4, GPATCH3, RNU5A-3P, LOC124900589, CDIPT, ENSG00000267699, RPL7AP77, BEND3, PGP, STUB1, FAM13A, MCM7,
KCNIP2-AS1, ENSG00000228432, PLA2G6, AC096920.1, MIR3928, B4GALT3, RNU2-63P, ENSG00000111780, WAS, SMARCAD1-DT, MIR5091, TEX41, MATCAP1, AP003392.4, NOLC1, PRPF18, FRG1, ENSG00000260729, AL023803.2, ZSCAN31, TARS2, FAM228B, CTSB, TMBIM6, OTULIN-DT,
ATN1, IL5, SNAPC2, VPS37D, CD83P1, THUMPD1, BCAR3, IQGAP2-AS1, MIR7854, DNAAF4-CCPG1, HRAS, IQUB, MRPS24, NUDT3, ENSG00000256248, ENSG00000259467, TRAPPC10, NAT8, ITPK1, ANPEP, GPBP1L1, DLK2, VPS11, TNFSF13B, CDKN2D,
BCL2L11, USP14, POC1B-GALNT4, SLC39A3, ETV4, CEACAMP10, DPP3, NIT2, ZNF540, RGS12, THOC6, TMEM254, ARID2, ENSG00000186301, TESMIN, NIPA1, SEMA3B, RNF185, QTRT1, ITPRID1, MAPK9, HISLA, KCNK1, NOS2P4, ARHGEF12,
CP, AC002310.2, GPR160, CYB5R4, MTMR9LP, RPL7A, UTS2B, NCOA7, FAAH2, DDX42, MTMR9, PIAS1, DBF4, LBHD1, RPGRIP1L, PER3, U2AF2, NAGK, LOC124900311, NEK7, AC025031.4, HS1BP3, RAI14, MAPK8, ENSG00000283440,
ENSG00000236972, AC073257.1, RPL30P5, FCGR2A, STARD3NL, ATP5MFP1, CCDC88C-DT, PITX1, UAP1, MARCHF9, CLTB, CLUHP3, STXBP5, SEPTIN5, ARID4B, VLDLR-AS1, CTNNA1, ZBTB22, RNU5E-4P, B3GNT3, MTTP, BPGM, AC245014.1, GNAQ, ATP2B1,
BANF1, OGA, FAM193B, HERC1, AC004839.2, GPC1-AS1, ZCCHC4, RCN2, PPP1R14C, SLC25A39, CTSA, TIPIN, DPF1, YTHDC2, SMARCA2, ZNF579, CABLES2, PTBP1, CITED4, RNA5SP283, GPRASP3, PLEKHG2, CCRL2, NSFL1C, ZNF668,
AL160004.1, THSD4, GAL3ST1, TGILR, AKR7A2, RPS24, COPS2, NDUFAF5, LINC02846, CHMP7, GTF2IP12, DTD1, HOXA9, DMTN, FAM174B, AQP10, LNX1, ENSG00000231770, NFKBIA, EIF2AK1, HCFC1R1, TIAM1, RNU6-638P, THUMPD3-AS1, LOC124904631,
CCNC, LARP1, LINC00680, KIAA1217, UTP3, PPIG, RP9P, CA11, DEK, EPN1, ENSG00000115239, SCMH1-DT, CACNB3, CUEDC2, MIR17HG, RSPH4A, KCTD15, DDX1, TRIM22, S100A2, ZNF704, ANG, TRIB3, SNHG11, ITM2A,
NFIX, ZNRF3, MITD1, BMP7, ZC3HC1, CPD, NMUR1, AL158847.1, RICTOR, GNB4, ABCD1, TAF13, RNF145, ENSG00000139323, CNTRL, ALDH1A2, NKAPD1, TEX38, APBB1, OPRL1, FABP5P5, APOD, TRIB1, INTS1, USP35,
PTPN22, MBD2, VWA7, CLPTM1, FBXW5, AC009271.1, ZFR, Metazoa_SRP, MTIF2, IGF1R, ISG15, SGSM1, ENSG00000279357, RYR1, DNAJB4, LINC00173, ENSG00000227036, HPS5, UBE2QL1, AC023347.1, NR2C2, SLC17A7, TSC1, ENSG00000248350, LOC101927793,
RAC1, DPP9, FUBP3, AC064801.1, AC004908.2, SAA1, ENSG00000236153, ENSG00000260778, PACSIN2, NRIP3-DT, LYPD5, ELP5, DOK4, TMEM97, MIR1208, CCNI, NUP37, IL40, LRRC41, PHF6, ENSG00000255136, EMSY-DT, FLAD1, LOC103344931, TIMM50,
ENSG00000169084, FBXO34-AS1, RPL27, AC010654.1, RNA5SP67, ENSG00000255568, ANKRD36, GMPS, PRRC2A, ATP1A1-AS1, AC007656.2, AC018521.2, CAST, BORCS8, PAWR, ETV2, MIR5087, PDK1, FERRY3, GANC, SLC26A9, LIMS1, MYNN, SEC22B, GAMT,
KIAA1143, ZNF451, WDR24, ENSG00000259003, STPG1, JTB-DT, CRYZ, HSD17B12, HNRNPF, SCCPDH, EPB41L4B, RBFOX2, E2F1, CCDC59, ZSCAN30, UBE2R2, SSBP1, AL589739.1, ENSG00000244619, TIMM29, HIPK2, NUP50-DT, KLHL41, KANK2, ENC1,
UBE2N, ZFX-AS1, CENPP, CD47, SLC18A1, C3AR1, SLC27A1, COX20, AGO3, GALNT11, USP6NL, XYLB, PSMG3, GALNT2, STUB1-DT, BTBD19, SLC12A5, TRMT10A, AC000068.3, PLEKHA4, EFHD2, LRRC37A, AC004825.2, AC093503.1, ATP6V1H,
ENSG00000064489, ZDHHC8BP, MUC3A, RABL2B, CFAP20, PPP1R14A, B4GALT5, ANKRD52, ENSG00000213201, GSTCD, SLC5A11, VARS1, LRRC42, NARS2, C2CD2, AFG2B, DNAJC25-GNG10, RGCC, PRMT7, REV1, MRPL45, FKBPL, ANKLE2, JUND, ENSG00000260657,
RETREG2, NAGA, ERRFI1, EIF4G2, RN7SL76P, A2ML1, SRSF10, ENSG00000283151, RNY4, GCDH, AKAP1, AC004832.4, NR2F6, YJU2, DAZAP2, PDCD10, RNU6ATAC32P, RNA5S17, RNF150, GFM1, FGF9, ABCB7, ZNF165, PICALM, DNAJC25,
CTPS1, SNRNP27, RPP14, IL1R2, BLTP3A, ZNF609, YIPF2, ENSG00000230295, HERPUD2, ATF5, SNN, ANKRD13A, WBP4, VEGFA, FAM111A, ENSG00000283189, ENSG00000215790, RPS6KL1, RBBP8, PITPNA, NICN1, UNC50, AL121944.1, SPTAN1, HSD11B1L,
PCGF5, NECAP1, UFSP1, BCAR1, GOLGA3, SYCE1L, TEX30, AL009181.1, PDCD7, ENSG00000283411, LOC101928782, LINC01010, SLC25A23, SLC3A2, HDDC2, SRSF3, PLAUR, RNVU1-21, CYTH3, GLRA1, LSM5, ANKDD1B, NAALADL2, BICRA, FZD4,
AC134508.1, DNM1L, NAA20, RWDD3-DT, SEPTIN7P9, UHRF2, ADCY9, DNPEP, KLHL8, KIAA1671-AS1, STK32C, TNIK, GFRA3, ENSG00000233509, C6orf136, RCL1, PNPLA6, ENSG00000246560, THY1, ST7-OT4, WDR11-DT, HID1, DNTTIP2, C8orf88, TIGD5,
MEF2D, TGFBI, MRPL9, FLNC-AS1, ZNF790-AS1, IRF2BP2, RAB35, ILF3, VMA22, NAPEPLD, CKLF-CMTM1, EMC3, ENSG00000245904, MAP1S, AL365436.2, AC008572.1, FOCAD-AS1, BAG6, ENSG00000267265, SRC, LINC00877, IRX3, LHFPL4, LINC00254, ARFGAP1,
PLEKHF1, MIR153-1, SECISBP2L, BAIAP2, WIPI2, CDC42SE2, LOC102723341, ZBED6, SNRPA1, ENSG00000262728, PURB, ADGRL1, RNU6-107P, ZBTB35, BCL2L2-PABPN1, FBXW8, GALK1, TJP2, METTL26, ODAD2, LMBRD2, SGMS2, AC108134.2, THAP6, PRRG2,
SPTA1, CFAP69, SLC27A5, SNAI1, COMMD7, RND2, NLE1, CHD9, ENSG00000259066, CGB1, MCTS1, RNU6-859P, SMYD3, PLEKHM1, GALNT1, ENSG00000219274, BTBD1, DDX41, GFER, DEF8, GON4L, DLST, NOL9, KIFC3, PRO1804,
CELF5, TMEM248, LRFN3, AC006483.2, PRKAA1, ENSG00000256984, MYO18A, N4BP3, ENSG00000259641, RPL19, SPTBN4, ZC3H13, CTTNBP2, MRPS12, SAR1B, LOC100130801, CA5BP1, NEUROG2, PBLD, BCL11B, METTL5, AFG1L, ENSG00000203761, RNU2-4P, MGRN1,
ASPHD2, TRPM7, DEDD, HOMER1, RAB11B, NOSIP, ENSG00000158169, GET3, REPS1, FANK1, YWHAQ, ENSG00000236044, PPP3CB, GIGYF2, RNA5SP146, ZNF337-AS1, TUBGCP2, ENSG00000258957, ESYT1, TENT2, MEGF9, GLTPD2, TTLL4, RPS6KA2-IT1, TUFT1,
TSPAN8, GATD1, DNMT3A, WDFY3-AS2, LINC02268, SLC22A11, PRG2, NUBP1, WDPCP, MIR607, ENSG00000246250, CREB3L4, NOP53, MIR7155, TRGV3, DLGAP1-AS6, MIR3190, ENSG00000280331, AC016738.1, CDK17, GMFB, AL512791.1, NCOR2, DAP-DT, RAPGEF3,
JTB, G6PC3, HTD2, GNAL, ENSG00000261832, ENSG00000250222, PSMB7, EIF2AK4, PLOD2, CIMIP5, GSK3B-DT, CDC123, DENND4A, SLC66A1, MYCBP2, OGFRL1, VPS33B, Vault-3, FOXO1, PRDM2, ENSG00000236540, WSB1, ENSG00000125695, AL592431.2, LAMP1,
ENSG00000259060, AAGAB, CSNK1D, RNU6ATAC, STK25, VMP1, NSUN7, SSH1, AC022146.2, MMD, ENSG00000255236, RNVU1-19, ANO6, SERPINB6, REX1BD, RABGAP1L, ANGPTL4, EMP3, RNF215, MIR4441, AC006441.3, ASL, GRAP2, RNY3, MRPL11,
IFITM9P, ADPGK, RGS19, ENSG00000261886, SERAC1, ACTN1, DEPDC7, BCR, DDIT4, FAXDC2, TTYH1, PPP1R26, JOSD2, FABP5P3, LSG1, CHD9NB, NUTM2A-AS1, AC022511.1, CREBL2, TOMM22, MMEL1-AS1, PPP2R3C, PSMD6, ASCC1, ZBTB41,
SRD5A3, ASAP2, GTF3C3, ZNF425, BBLN, ARID1B, THAP2, SCIRT, MFSD6, ACTMAP, AL353708.3, AC007881.3, SPRY3, AGO4, CORO1C, LRRC59, MED17, WDR83, TSSK3, AL357127.1, CYFIP2, RNASE4, DMPK, CERS2, SNX12,
CRYBB2P1, RNU6-2, NAPA, B4GALT7, LRRC17, ENSG00000277941, ENSG00000272916, CFAP36, TUSC3, ENSG00000279029, ENSG00000237419, WNT5A, OTUB2, EPHA4, SIAH1, GBA1LP, RAD51B, GET4, THAP1, ST3GAL1, CRPPA-AS1, CEBPA, ATG12, LCA5L, TSPYL4,
PLA2G4E-AS1, ZDHHC2, RNU6-9, CDC23, ENSG00000227907, ZNF566, RASGRF1, ST6GALNAC4P1, MYADM, CSTF2T, BACH2, NFIL3, RBL1, LOC101928924, PNRC1, ASGR2, ENSG00000278077, GHET1, TRERF1, NCS1, SPIRE2, TRIP4, ITGA11, FKBP8, ZNF511,
COMMD2, SLC25A40, BCL7A, CNBD2, CFAP97, WDR37, TNFRSF10B-AS1, CCND3, AC092171.4, KPNA1, ENSG00000223910, ARPC3, RAB11FIP2, DPH5-DT, SOCS5, SMARCC2, SIRT5, CAPZB, TAF1B, ARL4A, FBF1, KIF20B, PPP4R3B-DT, CES4A, USP10,
TEX13D, BCAP29, NUDT18, PI4K2A, EIF2B3, CCDC137P1, CPZ, PFDN1, MYL4, UBALD2, ENSG00000234261, ARMC8, TBC1D9, MYO3A, EDEM1, ZNF48, EML2, KLK8, ZNF182, FKBP1B, ATXN2, CBR3-AS1, R3HDM2-DT, DPM3, GOLGA5,
CDC42BPG, SMIM5, DEPDC5, MOB3A, RAB11B-AS1, SLC37A3, IQCH-AS1, ZFP30, MKRN2, NCAM2, ZKSCAN2, ENSG00000124224, STK17B, THEM4, MYEOV, LSM8, MPC1, LAMTOR3, INO80C, CYTH4, ZNF398, MAP1LC3B, RTN4R, VPS45, UBE3B,
SLC25A37, SLC2A4RG, TP53I13, SLC12A4, LOC124902101, AP000233.2, RFESD, METAP1, STX18-AS1, ENSG00000225885, SH3PXD2B, AJ003147.2, RPS3P5, MYH10, AC078846.1, HDC, LINC01144, WASL, AL137802.2, SUPT5H, SYCE2, SEPTIN7, MUC4, ENSG00000261220, VPS9D1,
ENSG00000259132, SCN5A, CEP170, CTCFL, LINC01093, HACL2, ENSG00000224117, MIF, ENSG00000233396, SLC12A2, TMEM229B, TOP3B, ENSG00000270330, RAB2A, MIR4519, CDR2L, COPB2, RNA5SP221, MARK2, RNU5D-2P, NT5C3B, FTX, EPHA2, LMNB1, AL807740.1,
MCM6, ENSG00000279713, MARK4, ATG16L1, AOPEP, ENSG00000245958, PPP1R12A-AS1, PARP12, CHPT1, CRTC1, BCL2L13, RHOD, FAM184A, MED16, LRRC46, IFNAR2, LINC02614, INTS9, PGBD2, MAN1A2, EMSY, REXO4, MLST8, CDYL, CAPNS1,
CDK13, CIB4, PHF12, UBE2Q2P7, FCRL5, CLASP2, BCL7C, ENSG00000271495, ENSG00000224505, CLEC16A, MRTFB, TBC1D20, ETFA, CLEC2D, TMCC2, AC012306.2, OR4K13, NSA2, AL592295.4, AP003498.1, SLU7, DENND3, PPP2R5A, YJU2B, CLUL1,
PSMD1, USP32, HDAC4, NGFR, VPS4A, STN1, NUDT9, ATR, PSMD7, RAD9B, CCR5AS, HERC2P2, MCFD2, SNX30-DT, HMGN4, MICOS10, ADCK1, CACTIN, AIMP1, ANAPC2, DHX40, NBPF14, ACOX1, ENSG00000215838, CPSF4,
ENSG00000280266, PSD2-AS1, MAP2K2, TMEM198B, NDUFC2, TYW3, MAN1B1-DT, STOM, NSD3, ENSG00000267084, PRORP, ICMT-DT, CXXC1, NOTCH2, AC008875.1, PPT1, RARS1, ENSG00000258924, ENSG00000259347, MBOAT2, ENSG00000229172, DNAI7, RAB36, NUP54, SLC13A3,
RAB3IL1, MIR615, DMBX1, AC007639.1, POM121C, PREPL, LRP5, GPC1, TUBA1C, LNX1-AS2, KLKP1, ENSG00000280050, AKAP9, NRSN2, KATNB1, HDAC4-AS1, PRSS3, ENSG00000261437, SNX8, ABCB9, HIVEP3, RNF20, MYO9B, MSMO1, NRN1,
XPNPEP1, ESF1, CXCR4, ENSG00000256950, METAP1D, AC137590.2, GNPTG, PCDHGA11, SAMD4B, ENSG00000260498, MED6, FGD5, RPL32P6, NMNAT1, SH2B3, CD33, AL358472.3, FZD1, SYNGR2, ZC3H11A, AC092944.1, GINS3, CHMP3, AC242426.2, FAAP20,
STX1A, LMAN2, ZNF408, ENSG00000238290, ENSG00000260443, GTF2H1, RLF, DHX30, AC009511.2, AC073957.1, NQO2-AS1, PIH1D2, ENSG00000225487, EME1, SHPK, ZNF593, NDUFA7, MIR548XHG, PAOX, GUSB, ISY1, EPM2A-DT, ZNF274, PARP2, ENSG00000260678,
ENSG00000267140, MXRA7, AL157371.1, CCDC107, NADK2, HEXIM2, TNPO3, CROCCP2, ACP2, AC015813.4, PUSL1, ARFGEF2, SPECC1, ZNRF1, HOXB2, OBI1, ADAP2, SLC29A4, MYB, ZC3H7A, RCHY1, ENSG00000279956, HSPG2, HS1BP3-IT1, NXT2,
ENSG00000254680, PRTFDC1, AHI1, ELN-AS1, TAB2, ANKRD10, EPHB3, ENSG00000269519, ENSG00000272459, RAB11A, PPFIA2, RPS3A, MYOM2, LINC01376, VTRNA1-3, FUBP1, AL360012.1, WASF2, UQCRC1, URB2, SMAP2, HCG11, AC011815.1, TRNAU1AP, LZIC,
GLI4, EGLN3, RPL23AP82, LPIN3, ENSG00000225969, AC239800.2, SGK1, ENSG00000180385, AC026691.1, ZNF213-AS1, SLX9, EIF3F, PAM16, TRIP12, NDUFA11, NID1, LGI4, MAD2L1BP, NFKBIE, ENSG00000254779, RNF114, AGPAT4, MFGE8, UBE2F, MYH16,
STAC3, ENSG00000196826, SLC4A2, LDLR, MYO18B, ZNF263, TMEM263-DT, ENSG00000259720, NKD1, CWC27, CENPU, STX8, SCRIB, ADAR, CAMK2D, PRKACA, CCDC88C, AC114401.1, ENSG00000227110, TSC22D2, GIN1, CDK4, FAM117A, SNORD27, MDH2,
HEXIM1, GLYCTK, ENSG00000230310, FAM3C, SFT2D2, H1-9P, F3, ENSG00000234193, RNF24, ZNF746, GADD45GIP1, HADH, AJ003147.1, EIF2B5, SACM1L, UBE2Z, ENSG00000229715, ZNF566-AS1, LOC646012, ADPRHL1, MIR3913-1, LILRB3, MEMO1, ENSG00000250159, PODN,
GPR37, LINC01287, PPA2, UBE2I-AS1
